Set: preassembly of gpi anchor in er membrane
Species: Homo sapiens
Database: Harmonizome dataset GO Biological Process Annotations
Description: The stepwise addition of the components of the GPI anchor on to phosphatidylinositol lipids in the endoplasmic reticulum membrane. (Gene Ontology, GO_0016254)
Link: http://amigo.geneontology.org/amigo/term/GO:0016254
Set type: biological process
Association: gene-biological process associations from curated gene annotations
Measurement: association by literature curation

Genes (16):
DPM2 PIGA PIGB PIGC PIGF PIGG PIGH PIGL PIGM PIGN PIGO PIGP PIGQ PIGV PIGW PIGX
